# CNPY2

Organism: Homo sapiens
Source: miEAA, NPInter precursor

microRNAs (2):
- hsa-mir-150
- hsa-mir-181d
